Relations of Homo sapiens FAIM2 in MSigDB transcription factor motif sets, through Pathway Commons

FAIM2 has its expression controlled by ATF3; FOXO4; HLF; NFIL3; RUNX1; STAT5A; STAT6.